# autosomal dominant tubulointerstitial kidney disease 1

Organism: Rattus norvegicus
Source: Rat Genome Database disease ontology annotations
Evidence codes: ISO sequence orthology

An autosomal dominant tubulointerstitial kidney disease characterized by elevated serum uric acid (hyperuricemia) due to low fractional excretion of uric acid, defective urinary concentrating ability, 'bland' urinary sediment, and progression to end-stage renal failure that has material basis in heterozygous mutation in the gene encoding uromodulin on chromosome 16p12.

Genes annotated directly (1):
- Umod (uromodulin): ISO from OMIM; ISO from ClinVar PMID:12471200; ISO PMID:12471200

Identifier: DOID:0061122
Synonyms: ADMCKD2; ADTKD1; familial gout-kidney disease; familial gouty nephropathy; familial juvenile gouty nephropathy; Familial Juvenile Hyperuricemic Nephropathy 1
Parent terms: is a autosomal dominant tubulointerstitial kidney disease; is a gout; is a cystic kidney disease
